# posttranslational protein targeting to membrane, translocation (GO:0031204)

Organism: Saccharomyces cerevisiae
Source: YeastEnrichr library GO Biological Process 2018
Set type: genes annotated to a Gene Ontology biological process

Genes (10):
SEC62, SEC66, KAR2, SBH2, SEC63, SSS1, SEC61, SEC72, SBH1, LHS1
